methionine synthase activity (GO:0008705)
Mus musculus, miEAA, GO Annotations indirect mature

microRNAs (1):
mmu-miR-124-3p
